Organism: Mus musculus
Source: Enrichr library Allen Brain Atlas
Set type: genes expressed above or below the brain average in a brain structure
Resource: http://www.brain-map.org/

Up-regulated or higher (301):
Ccrl2, Alox15, Col1a1, Heca, Stat5b, Bmp2, Fcer2a, Cav1, Nme8, Id3, Pear1, Sned1, Btnl2, Ube2l6, Ccnd3, Cdh1, Egfr, Apoa2, CSHL1, Vezf1, Agpat2, Gna14, Rhcg, Bmp4, B3gnt7,
Ugt1a1, Trim42, Zfp64, Zdhhc19, Rxfp2, Pde6a, Sap18, ZNF189, Fam180a, Sgcd, Palld, F3, KIAA2018, Kif23, L3mbtl4, Pus10, Klk12, Nt5c2, C2, Colec12, Fgf7, COMMD3-BMI1, Rnase12, Ccl2, Axl,
Nt5c1b, Fgfrl1, P2rx3, Gli3, Lat, Bdh2, Lhfpl2, Rnf111, Pole, Wfdc8, Ahrr, Klkb1, Ripor3, Fastkd5, Casp4, Tlr2, Or5ar1, Arsi, C10ORF32, Rassf7, Cdc45, Clec12a, Dsc3, Ccl28, Rnase11,
Dnase2a, Guca2a, Tmem100, Bpi, Foxd1, Ccnb3, Grxcr1, Ccl4, Taar9, Arhgap45, Adam29, Ly6g6d, B2m, Olfml1, Kif15, Cnn1, Rassf2, Svopl, Dnmt3l, Efemp1, Nr3c2, Plat, Zswim3, Parp14, Cmklr2,
Ankk1, Creb5, Cst6, St6gal1, Il17b, Zkscan14, Lipm, Stab1, LOC730159, Wdr36, Slc6a13, Dnajb13, Eef1d, Cela1, Acot12, Cd93, Catsperb, Pask, Gosr1, Angpt2, Mdp1, Ripk4, ZNF606, Kctd19, Zg16,
Slc43a1, Lyz1, Mex3c, Arhgef16, Cst11, Magt1, Ctdsp1, Proc, Serpind1, Dnai4, Pkdrej, Abcb7, Nme3, Mustn1, Fabp6, Angptl7, ZNF595, Slc15a1, Abca9, Dtymk, Itih5, Tap2, ZNF226, Cbr3, Lcn6,
Mfsd2a, Nkg7, SAA2-SAA4, Fn1, Opn1mw, Ccin, Cutc, Crisp2, Dab2, Ddr2, Sirt6, Commd8, Dse, Serpinh1, C1ORF111, Tmc6, C1ORF56, Itm2a, Nagpa, Cyp7a1, Clec1b, Card11, Cd209a, Arhgap5, Cox4i2,
LOC101929327, Itih2, Zfp42, Mavs, Igf2, Fiz1, Tgif2lx1, Slc17a4, Mill2, Myom1, Knl1, Sun5, Slmap, Slc26a1, Nyx, Tcl1, Cd38, Adgra3, Cyp2e1, Lins1, Serpinb13, Prrg4, Phtf1, Cfi, Ednra,
Vax1, Cd300lf, Slc6a18, Mnat1, Myo1f, Adrb2, Slc2a10, Gnpnat1, Slc26a2, Gucy2f, Hcrtr2, Serping1, Slamf6, Ftcd, Nphs2, Alpk1, C2ORF73, Hoxa4, Spag11b, Abcg2, Scaf11, Mtrf1l, Kng1, Mlf1, Acot8,
Piwil4, Slc6a12, Thbd, Lrtm1, C2ORF82, Grtp1, C1ORF115, C16ORF96, Cyp20a1, Glis1, Btn2a2, Arhgap28, Styk1, Gdf15, Ap1s3, Gdf5, C7ORF62, Capn9, Fbln1, Cp, Rad1, Polr2c, CYP4F22, Csn3, Wfdc2,
P2rx1, Gpc6, Rnase13, Afm, Ccl24, C5ORF45, Tbpl2, Msr1, Lhx4, Eng, Aloxe3, Rhbg, Aga, Rps27l, Foxa1, Morn2, Rnf43, Barhl1, Or2t1, Wfdc9, TTC30A, Fdx1, Efcab7, Aebp1, Ahnak,
Tespa1, Uaca, Wtip, Edaradd, Wt1, Mkrn2, Prkd3, Wnt5a, Fcgrt, Tnfsf18, Tmco5a, Ildr1, Arhgef19, Hoxc5, Col4a6, Ca9, Gemin4, Fermt2, Cd209b, Mis18bp1, Wdhd1, Catsperg2, Gp1bb, Ces4a, Prf1,
Bik

Down-regulated or lower (300):
Aatk, Abat, Abca2, Acly, Actb, Actr10, Adhfe1, Adprh, Agap1, Agl, Amotl1, Anapc2, Apbb3, Apc2, Aplp1, Arhgap44, Arrb1, Atg9b, Atp2a2, Atp5f1c, Atp5pb, Atp6ap1, Atp6v1h, Atrx, B4galnt2,
Begain, Bicra, Bmf, Bpnt2, Brwd3, Btrc, C15ORF41, C19ORF68, C1ORF198, Cacng4, Cadps, Canx, Ccm2, Cct4, Cd34, Cdadc1, Cdk5rap1, Chchd2, Chd6, Chmp1b, Clcf1, Clk1, Clk3, Clptm1, Cops7a,
Cox19, Cox5a, Cpsf2, Cr1l, Ctif, Ctsb, Cul4a, Cxcl3, CXORF21, Dcaf12l2, Ddr1, Denr, Dhrs13, Dip2b, Dnajc18, Dnajc27, Dnajc6, Dnajc9, Drc3, Drc7, Dync1h1, E2f3, Eif2ak2, Eif4a2, Eml2,
Enah, Eno3, Etnk1, Evx1, Exosc5, Faim2, Fam193a, Fam20c, Far1, Farsb, Fastkd2, Fau, Fbxo3, Fbxw2, Fcamr, Fcna, Fdps, Fis1, Flywch1, Flywch2, Fsd1, Fubp3, Fyb1, Gdi1, Glra2,
Glyr1, Gnl3l, Got1, Gpr107, Gpx4, Gtf2ird1, Gtf3c6, H4c16, Hcn4, Hdac11, Hdac3, Htatip2, Huwe1, Idh3b, Imp3, Iscu, Jund, Kazn, Kcnh5, Kcnt1, Kidins220, Kif3c, Kif5a, Kif5c, Kif7,
Klc1, Klhdc10, Klhdc8a, Klhl14, Klhl29, Klhl9, Klk6, Lamp1, Lgi3, Limk2, Lin28b, Lpcat1, Lpin1, Lrrc4b, Lta4h, Lyrm4, Magee1, Map4k4, Mapkapk5, Mapre3, Mapt, Mbip, Mindy1, Mknk1, Morf4l1,
Mrfap1, Mrpl19, Mrps2, Mrps26, Mvk, Myh10, N4bp3, Nap1l2, Nat8l, Ncam1, Ncoa7, Ndufa6, Nfasc, Nfatc2, Ngrn, Nherf2, Nipal3, Nipsnap2, Nkain1, Noc3l, Nrg2, Nsfl1c, Nsg1, Nsmaf, Nxf1,
Ocrl, Oscp1, Paip2, Paip2b, Patz1, Pdhb, Pex6, Pgk1, Pgrmc2, Phactr4, Phb1, Phlpp1, Phlpp2, Pink1, Plcb4, Plp2, Pnma8b, Pnn, Polg2, Praf2, Prdx5, Prkar1a, Prkch, Prkcsh, Pkd1,
Prpf18, Prrc2c, Psma6, Psmb1, Psmb11, Psmb7, Psmd1, Ptpn23, Puf60, Qdpr, Rab22a, Rab3a, Rcan2, Rdh16, Rit2, Rnf208, Rnmt, Rpl13a, Rpl4, Rpl6, Rpl7a, Rsad1, Rsph4a, Rufy2, Rusc1,
Sar1b, Sarnp, Sars1, Sc5d, Sdf4, Septin4, Sgms1, Shank2, Sik3, Sim2, Sirt2, Skp1, Slc25a25, Slc30a9, Slitrk5, Snph, Snrpa1, Snx13, Sod1, Sorl1, Sos1, Sox10, Spop, Srp72, Srpk1,
Srr, Srsf1, Srxn1, Stip1, Strap, Stx7, Sub1, Sucla2, Sult4a1, Synj2bp, Taf4, TAS2R16, Tbk1, Tcp11l1, Tex2, Timm23, Tinf2, Tmbim1, Tmem127, Tmem59, Tmod1, TNFRSF10A, Tpd52l2, Tprg1l, Trappc4,
Trim26, Trpm7, Tspan7, Tssk4, Tuba1a, Tuba1b, Tubgcp3, Txn2, Ube2o, Ubfd1, Ubr4, Ubtf, Upf3a, Usp27x, Vars1, Vat1l, Vegfb, Whamm, Wipi2, Ythdc1, Zdhhc22, Zfp385a, Zmym3, ZNF3, ZNF91

Set: Parasubiculum, layer 1
